# APOM

Organism: Homo sapiens
Source: Harmonizome dataset Pathway Commons Protein-Protein Interactions
Set type: interacting protein
Association: protein-protein associations from low-throughput or high-throughput protein-protein interaction data
Measurement: association by data aggregation

apolipoprotein M. The protein encoded by this gene is an apolipoprotein and member of the lipocalin protein family. It is found associated with high density lipoproteins and to a lesser extent with low density lipoproteins and triglyceride-rich lipoproteins. The encoded protein is secreted through the plasma membrane but remains membrane-bound, where it is involved in lipid transport. Alternate splicing results in both coding and non-coding variants of this gene. [provided by RefSeq, Jan 2012] (NCBI Entrez Gene Database, 55937)

Genes (73):
- IGHG2 (immunoglobulin heavy constant gamma 2 (G2m marker))
- KLF6 (KLF transcription factor 6)
- C4BPB (complement component 4 binding protein beta)
- PON3 (paraoxonase 3)
- HNF1A (HNF1 homeobox A)
- A1BG (alpha-1-B glycoprotein)
- FN1 (fibronectin 1)
- PON1 (paraoxonase 1)
- C3 (complement C3)
- AHSG (alpha 2-HS glycoprotein)
- ALB (albumin)
- APOA2 (apolipoprotein A2)
- UBE2L3 (ubiquitin conjugating enzyme E2 L3)
- CP (ceruloplasmin)
- KIAA0753 (KIAA0753)
- LBP (lipopolysaccharide binding protein)
- F2 (coagulation factor II, thrombin)
- C1S (complement C1s)
- SERPIND1 (serpin family D member 1)
- DUOX1 (dual oxidase 1)
- APOA1 (apolipoprotein A1)
- VTN (vitronectin)
- HNF4A (hepatocyte nuclear factor 4 alpha)
- HRG (histidine rich glycoprotein)
- TTR (transthyretin)
- C4BPA (complement component 4 binding protein alpha)
- APOC1 (apolipoprotein C1)
- C1R (complement C1r)
- C6 (complement C6)
- IGLC2 (immunoglobulin lambda constant 2)
- GCC2 (GRIP and coiled-coil domain containing 2)
- IGLL5 (immunoglobulin lambda like polypeptide 5)
- LUM (lumican)
- SPTLC2 (serine palmitoyltransferase long chain base subunit 2)
- FGG (fibrinogen gamma chain)
- A2M (alpha-2-macroglobulin)
- EPYC (epiphycan)
- ORM2 (orosomucoid 2)
- CFB (complement factor B)
- HPR (haptoglobin-related protein)
- C9 (complement C9)
- PROS1 (protein S)
- APOC3 (apolipoprotein C3)
- AMBP (alpha-1-microglobulin/bikunin precursor)
- FGB (fibrinogen beta chain)
- SAA2 (serum amyloid A2)
- KIRREL1 (kirre like nephrin family adhesion molecule 1)
- ASPM (assembly factor for spindle microtubules)
- GC (GC vitamin D binding protein)
- SERPINA1 (serpin family A member 1)
- OPTN (optineurin)
- SAA4 (serum amyloid A4, constitutive)
- TRIM33 (tripartite motif containing 33)
- DNA2 (DNA replication helicase/nuclease 2)
- ITIH2 (inter-alpha-trypsin inhibitor heavy chain 2)
- CD5L (CD5 molecule like)
- KNG1 (kininogen 1)
- CFH (complement factor H)
- APCS (amyloid P component, serum)
- CLU (clusterin)
- HP (haptoglobin)
- ITIH4 (inter-alpha-trypsin inhibitor heavy chain 4)
- APOC2 (apolipoprotein C2)
- KLC1 (kinesin light chain 1)
- FGA (fibrinogen alpha chain)
- C4A (complement C4A (Chido/Rodgers blood group))
- ITIH1 (inter-alpha-trypsin inhibitor heavy chain 1)
- APOE (apolipoprotein E)
- APOA4 (apolipoprotein A4)
- PLG (plasminogen)
- IGFALS (insulin like growth factor binding protein acid labile subunit)
- COL6A6 (collagen type VI alpha 6 chain)
- SHBG (sex hormone binding globulin)

Link: http://www.ncbi.nlm.nih.gov/gene/55937
